Transcription factor: HIVEP3 (HIVEP zinc finger 3)
Species: Homo sapiens
Database: ChEA3 tissue library, retina
Content: genes co-expressed with the factor in samples of this tissue

Co-expressed genes (300):
FAM193A, DUSP8, NAT16, ACOT7, PDE4A, ANKRD34A, RAB3A, PANX2, SYN1, DBNDD1, STXBP1, R3HDM2, ARID1A, PRRT1, SIK3, TERF2, MTATP6P1, INPP5J, RUBCN, KCNC1, STX1B, EPB41L1, MAPK8IP2, POLR2A, UNC5A,
SP2, EP300, LSM12P1, ACHE, CDR1, CAMK2N2, ZNF385A, CDK5R2, GRIN1, SCRT1, TTC39A, CNNM1, SUSD6, NUP214, PPP2R5B, FAM219A, RIPOR1, CALY, F8A1, GNG13, CX3CL1, HIPK2, TOX4, LDOC1, SYNGR3,
CACNG2, NR1D1, KCTD13, PALM3, RERE, ATXN2, GNAO1, KLC2, TUSC2, CPLX1, SRCAP, CEND1, PHOSPHO1, CLIP3, CNOT4, LGI3, FBXL16, PCSK1N, LSM12, FRS3, ZNF467, ARHGAP44, HAPLN4, RASGRF1, ATP11A,
POM121, SYN3, CABP1, CLEC2L, USF3, SLC45A1, FEV, PVALB, DRD2, RTP5, WIPF3, HCN2, ARHGAP32, OSBPL2, KAT7, CABLES2, CCDC92, SYT3, FAM120B, PRDM2, ATP13A2, FSD1, SULT4A1, SPTB, PPP2R2C,
CHST1, NCDN, SNCB, CHRNA2, TMEM127, MNT, GRIN2C, RP11-34H11.6, BICRAL, NEFH, AGAP2, CARMIL2, VSNL1, ADGRB1, VAMP2, FBXL14, RTBDN, SMIM29, TLCD3B, RTL8A, EEF1A2, STK32C, LINGO1, LCMT2, SYN2,
UBAP2, SAXO5, C19orf81, TRAC, NACAD, HIPK4, DNAJC16, SCN1B, OSBPL6, VAMP1, TAF3, RIMKLA, ADRB1, TPBGL, NCOR1, GP1BB, ASPDH, DMTN, CNTNAP5, SNX27, TUNAR, SV2C, FAIM2, BSN, ADAP1,
ZNF142, GNG3, TMEM59L, CHMP3, WNK2, RASGRP2, NIPAL3, MGST3, DCTN1, RP11-554D14.4, KIF5A, PHF12, SHANK1, AKAIN1, SLC2A6, CAMTA2, CTIF, SLC17A7, NLRP9, MEF2D, MFSD6, PIGZ, RDH8, BCAN, CBX4,
ATN1, ZDHHC19, MAP1A, FAM117A, WNK1, MAP4, GAREM1, BID, SLC24A2, POM121C, IDI2, SPEN, PRMT8, AC006509.7, HPCA, DEDD, MT3, SIN3A, AAK1, CALM3, PTPN18, YWHAH, LMTK3, RP11-291L22.9, SLC25A44,
C1QL2, MIDEAS, WFDC2, MRAP2, SIAH3, SNPH, PRRC2C, SYT2, KCNC2, NUDC, FBXO41, TCEAL6, ABCG4, KIF3C, DUSP3, RP11-154D6.2, DPP6, TMEM41A, HS6ST3, SNCG, ARHGEF11, L1CAM, SMIM45, MT-ATP8, ASXL2,
KLC1, EYA1, ATP6V0C, AC107982.4, B4GALNT1, PRDM4, CRCP, LANCL3, PHF24, LIN7B, HIRIP3, SMG7, SEPTIN1, SNAP91, MAP1LC3B, RP5-1121H13.1, ATP6V0A1, ECE2, SLC4A3, IQSEC1, AL034550.1, VDAC1, CRHR2, ANKRD24, ABLIM2,
MYPOP, MDC1, ZFP91-CNTF, GNAS, MRGPRE, ADCY5, CAMTA1, GPR12, FNDC4, CCDC136, SAP130, RAB4B, SLC4A1, SLC25A22, CPNE6, APBA1, CLCN6, R3HDM1, RAB6B, TAPBP, GALNT9, SMAP2, ZBTB7A, RCAN2, PABPC1L2B,
C11orf96, NEUROD2, ANKRD33, CDIP1, ZNF746, RBFOX3, ERC1, GSC2, VAPB, DNM1, SLC41A1, SLC24A3, GPR158, TMEM163, MAP7D2, OR13J1, ASCL4, CCDC85A, YPEL3, FBLL1, HCN1, TRPM2, MAPK8IP3, PTPRN, STK35
